Compound: BMS960
Species: Homo sapiens
Database: Probes & Drugs

Targets (4):
- S1PR1 (sphingosine-1-phosphate receptor 1): cellular pActivity 8.46
- S1PR3 (sphingosine-1-phosphate receptor 3): biochemical pActivity 5.03
- S1PR4 (sphingosine-1-phosphate receptor 4): biochemical pActivity 9.04
- S1PR5 (sphingosine-1-phosphate receptor 5): biochemical pActivity 8.96
